Organism: Gallus gallus
Source: Gene Ontology annotations
Aspect: cellular component
Evidence codes: IEA electronic annotation

Genes annotated directly (2):
- DUSP3 (dual specificity phosphatase 3): is active in, IEA
- SPACA9 (sperm acrosome associated 9): is active in, IEA

Further genes annotated to more specific terms (17):
- CFAP161 (cilia and flagella associated protein 161)
- CFAP45 (cilia and flagella associated protein 45)
- CFAP68 (cilia and flagella associated protein 68)
- CFAP77 (cilia and flagella associated protein 77)
- CIMIP2C (ciliary microtubule inner protein 2C)
- EFHB (EF-hand domain family member B)
- EFHC2 (EF-hand domain containing 2)
- ENKUR (enkurin, TRPC channel interacting protein)
- MAFIP (MAFF interacting protein (pseudogene))
- MNS1 (meiosis specific nuclear structural 1)
- NME7 (NME/NM23 family member 7)
- PIERCE1 (piercer of microtubule wall 1)
- RIBC2 (RIB43A domain with coiled-coils 2)
- SPMIP6 (sperm microtubule inner protein 6)
- TEKT2 (tektin 2)
- TEKT5 (tektin 5)
- TENT5C (terminal nucleotidyltransferase 5C)

GO term: axonemal microtubule doublet inner sheath
A structural network of microtubule inner proteins (MIPs) located inside the lumens of the A and B tubules of the axonemal microtuble doublet that helps stabilize the doublet microtubule.
Identifier: GO:0160110
Parent terms: is a cellular anatomical structure; part of axonemal doublet microtubule
Child terms with annotated genes: axonemal A tubule inner sheath (14); axonemal B tubule inner sheath (3)
